Phenotype: Beaking of vertebral bodies
Species: Homo sapiens
Database: Human Phenotype Ontology gene annotations
Description: Anterior tongue-like protrusions of the vertebral bodies.
Identifier: HP:0004568
Synonyms: anterior beaking; Anterior beaking of vertebrae; Anterior beaking of vertebral bodies; Beaked vertebral bodies; Vertebral tongue-like protrusion
Parent terms: is a Abnormal vertebral body morphology
Child terms with annotated genes: Beaking of vertebral bodies T12-L3 (3); Anterior beaking of lower thoracic vertebrae (1); Anterior beaking of thoracic vertebrae (2); Anterior beaking of lumbar vertebrae (6)

Genes with this phenotype in their diseases (23):
- COL11A2 (collagen type XI alpha 2 chain): otospondylomegaepiphyseal dysplasia, autosomal recessive (OMIM:215150)
- AGA (aspartylglucosaminidase): aspartylglucosaminuria (OMIM:208400); Aspartylglucosaminuria (ORPHA:93, occasional)
- FUCA1 (alpha-L-fucosidase 1): fucosidosis (OMIM:230000, 1/1)
- ARSK (arylsulfatase family member K): mucopolysaccharidosis, type 10 (OMIM:619698, 4/4)
- PRKG2 (protein kinase cGMP-dependent 2): acromesomelic dysplasia 4 (OMIM:619636, 1/2)
- FLNB (filamin B): Larsen syndrome (OMIM:150250)
- GORAB (golgin, RAB6 interacting): Geroderma osteodysplastica (ORPHA:2078, very frequent); geroderma osteodysplasticum (OMIM:231070)
- SERPINF1 (serpin family F member 1): osteogenesis imperfecta type 6 (OMIM:613982)
- PYCR1 (pyrroline-5-carboxylate reductase 1): Geroderma osteodysplastica (ORPHA:2078, very frequent)
- NPR2 (natriuretic peptide receptor 2): acromesomelic dysplasia 1, Maroteaux type (OMIM:602875); Acromesomelic dysplasia, Maroteaux type (ORPHA:40, frequent)
- B3GALT6 (beta-1,3-galactosyltransferase 6): B3GALT6-related spondylodysplastic Ehlers-Danlos syndrome (ORPHA:536467, frequent); Ehlers-Danlos syndrome, spondylodysplastic type, 2 (OMIM:615349, 4/4); spondyloepimetaphyseal dysplasia with joint laxity, type 1, with or without fractures (OMIM:271640, 5/7)
- DYM (dymeclin): Dyggve-Melchior-Clausen disease (OMIM:223800, 2/2); Smith-McCort dysplasia 1 (OMIM:607326, 1/1); Dyggve-Melchior-Clausen disease (ORPHA:239, frequent)
- RSPRY1 (ring finger and SPRY domain containing 1): Progressive spondyloepimetaphyseal dysplasia-short stature-short fourth metatarsals-intellectual disability syndrome (ORPHA:457395, frequent)
- HGSNAT (heparan-alpha-glucosaminide N-acetyltransferase): mucopolysaccharidosis type 3C (OMIM:252930, 1/11)
- GLB1 (galactosidase beta 1): GM1 gangliosidosis type 1 (OMIM:230500); GM1 gangliosidosis type 2 (OMIM:230600, 1/1)
- CCN6 (cellular communication network factor 6): Progressive pseudorheumatoid dysplasia (ORPHA:1159, occasional)
- TMCO1 (transmembrane and coiled-coil domains 1): craniofacial dysmorphism, skeletal anomalies, and impaired intellectual development 1 (OMIM:213980)
- COMP (cartilage oligomeric matrix protein): Pseudoachondroplasia (ORPHA:750, occasional); pseudoachondroplasia (OMIM:177170, 5/6)
- RMP64 (ribonuclease MRP subunit p64): anauxetic dysplasia 3 (OMIM:618853, 2/5)
- PLCB3 (phospholipase C beta 3): spondylometaphyseal dysplasia with corneal dystrophy (OMIM:618961, 2/2)
- RINT1 (RAD50 interactor 1): infantile liver failure syndrome 3 (OMIM:618641, 3/3)
- COL2A1 (collagen type II alpha 1 chain): spondyloepiphyseal dysplasia Stanescu type (OMIM:616583); Stickler syndrome type 1 (OMIM:108300); mild spondyloepiphyseal dysplasia due to COL2A1 mutation with early-onset osteoarthritis (OMIM:604864, 10/10)
- SH3PXD2B (SH3 and PX domains 2B): Frank-Ter Haar syndrome (ORPHA:137834, frequent)

Further genes annotated to more specific terms (5):
- GALNS (galactosamine (N-acetyl)-6-sulfatase)
- GNPTAB (N-acetylglucosamine-1-phosphate transferase subunits alpha and beta)
- GUSB (glucuronidase beta)
- NF1 (neurofibromin 1)
- SLC13A1 (solute carrier family 13 member 1)
